Organism: Homo sapiens
Source: Harmonizome dataset CCLE Cell Line Gene CNV Profiles
Set type: cell line
Association: gene-cell line associations by copy number variation of gene across cell lines
Measurement: copy number variation by microarray

High copy number (15):
CHRDL1, RASGEF1B, KIF1A, CRYBB2P1, IGLL3P, SYT2, FGF1, LRP5L, ABCB11, CDYL2, CKMT1B, GPR39, KLRC2, RHD, STRC

Low copy number (51):
- ELP1 (elongator acetyltransferase complex subunit 1)
- SIN3A (SIN3 transcription regulator family member A)
- ITCH (itchy E3 ubiquitin protein ligase)
- OMA1 (OMA1 zinc metallopeptidase)
- VSIG1 (V-set and immunoglobulin domain containing 1)
- SCTR (secretin receptor)
- TNPO1 (transportin 1)
- NCR1 (natural cytotoxicity triggering receptor 1)
- FCAR (Fc alpha receptor)
- PPP1R12C (protein phosphatase 1 regulatory subunit 12C)
- EPS8L1 (EPS8 signaling adaptor L1)
- TNNI3 (troponin I3, cardiac type)
- COX18 (cytochrome c oxidase assembly factor COX18)
- NLRP7 (NLR family pyrin domain containing 7)
- SPATA31C1 (SPATA31 subfamily C member 1)
- GP6 (glycoprotein VI platelet)
- TNNT1 (troponin T1, slow skeletal type)
- NARS2 (asparaginyl-tRNA synthetase 2, mitochondrial)
- PDZD2 (PDZ domain containing 2)
- AGMO (alkylglycerol monooxygenase)
- FAS-AS1 (FAS antisense RNA 1)
- FAS (Fas cell surface death receptor)
- ANKRD17 (ankyrin repeat domain 17)
- SDK1 (sidekick cell adhesion molecule 1)
- CCDC158 (coiled-coil domain containing 158)
- RDH13 (retinol dehydrogenase 13)
- STAM (signal transducing adaptor molecule)
- ABCB5 (ATP binding cassette subfamily B member 5)
- HLCS (holocarboxylase synthetase)
- LDLRAD3 (low density lipoprotein receptor class A domain containing 3)
- VAMP3 (vesicle associated membrane protein 3)
- SLC45A1 (solute carrier family 45 member 1)
- AMOTL1 (angiomotin like 1)
- DNAJC11 (DnaJ heat shock protein family (Hsp40) member C11)
- UTS2 (urotensin 2)
- KIR3DL2 (killer cell immunoglobulin like receptor, three Ig domains and long cytoplasmic tail 2)
- TNFRSF9 (TNF receptor superfamily member 9)
- PARK7 (Parkinsonism associated deglycase)
- PUS7 (pseudouridine synthase 7)
- MIR4689 (microRNA 4689)
- PER3 (period circadian regulator 3)
- ERRFI1 (ERBB receptor feedback inhibitor 1)
- MIR4417
- NRXN3 (neurexin 3)
- KCNAB2 (potassium voltage-gated channel subfamily A regulatory beta subunit 2)
- BOK-AS1 (BOK antisense RNA 1)
- RERE (arginine-glutamic acid dipeptide repeats)
- CHD5 (chromodomain helicase DNA binding protein 5)
- KIR2DL4 (killer cell immunoglobulin like receptor, two Ig domains and long cytoplasmic tail 4)
- NPHP4 (nephrocystin 4)
- PCCB (propionyl-CoA carboxylase subunit beta)

Gene set: CI1
cell line derived from haematopoietic_and_lymphoid_tissue (Cancer Cell Line Encyclopedia)
